Oropharyngeal disorders
Homo sapiens, DisGeNET, all sources

UMLS: C0553694
Class: Disease or Syndrome

Score 0.1 to 0.3 (3):
CDKN2A, TP53, H3P10

Score below 0.1, mostly text-mined (160):
SMUG1, EGFR, CCND1, STAT1, CD274, PIK3CA, SLC9A6, COPD, AKT1, CTNNB1, IL6, MMP9, PPARG, PTEN, TGFA, PDLIM7, NAT2, AGER, BCL2, BRAF, BSG, TSPO, CA9, CALCR, CALR,
CD44, CD68, CDX2, CEL, CHRM3, CISH, COX5B, CR2, CRP, CSE1L, CTNND1, DAB2, DLX5, DSP, TYMP, EPHA2, ELANE, ERBB2, ESAT, EZH2, PTK2B, FCER2, FGFR4, FOXD1, FLNA,
FOS, FOSB, FSHMD1A, GNAS, MSH6, HIF1A, HSPD1, IGFALS, IL1B, CXCL8, IL10, JUN, JUNB, JUND, KRT7, KRT17, LAMB1, LEPR, LGALS9, LRP5, LTBR, MAGEA2, MATK, MBL2, MMP1,
MMP13, MSH2, MTHFR, MYOG, NEDD8, NPC1, PCNA, PDCD1, ABCB1, PIK3CB, PIK3CD, PIK3CG, PRKCD, RAD51, RAP1GAP, RELB, RREB1, S100A4, S100A8, SAT1, CCL22, SLC2A1, SLC6A8, SLPI, SOD1,
TGFB1, NKX2-1, TLR2, TNF, TRH, TTF1, TRPV1, XPA, XRCC1, XRCC3, CHAF1B, ANXA9, NAE1, PHOX2B, MAPKAPK2, CNOT8, ABCG2, BCAR1, SCO2, CHAF1A, NDRG1, SLC27A5, ANXA10, SUMF2, B3GAT1,
REM1, TMPRSS11E, TRPM5, CNOT7, FOXP3, RMDN1, MED15, RMDN3, SYBU, RETN, PDXP, TWSG1, MRTFB, RINT1, PINK1, MAP1LC3B, PARP9, ZIC4, HAVCR2, ORAI1, CST9, PTPRVP, RMDN2, SPESP1, MAGEA2B,
BTBD8, MIR210, MIR27A, MIR30E, MIR320A, MIR34A, MIR9-1, MIR9-3, PCNA-AS1, TMX2-CTNND1
